# GNE-490

Organism: Homo sapiens
Source: Probes & Drugs

Targets (5):
- PIK3CD (phosphatidylinositol-4,5-bisphosphate 3-kinase catalytic subunit delta): biochemical pActivity 8.28
- PIK3CG (phosphatidylinositol-4,5-bisphosphate 3-kinase catalytic subunit gamma): biochemical pActivity 7.82
- PIK3CB (phosphatidylinositol-4,5-bisphosphate 3-kinase catalytic subunit beta): biochemical pActivity 7.6
- PIK3CA (phosphatidylinositol-4,5-bisphosphate 3-kinase catalytic subunit alpha): biochemical pActivity 8.46
- MTOR (mechanistic target of rapamycin kinase): biochemical pActivity 6.12
